Organism: Mus musculus
Source: miEAA, miRTarBase mature

microRNAs (1):
- mmu-miR-181a-5p

microRNA set: Pdhb
